# DREAM complex subunits

Organism: Homo sapiens
Source: HGNC gene groups

The dimerization partner, RB-like, E2F and multi-vulval class B (DREAM) complex is a protein complex responsible for the regulation of cell cycle-dependent gene expression. The complex is evolutionarily conserved, although some of its components vary from species to species. In humans, the key proteins in the complex are RBL1 (p107) and RBL2 (p130), both of which are homologs of RB (p105) and bind repressive E2F transcription factors E2F4 and E2F5; DP1, DP2 and DP3, dimerization partners of E2F; and MuvB, which is a complex of LIN9/37/52/54 and RBBP4. References: PMID:23842645, PMID:34496610.

Members (7):
E2F4 E2F5 RBL1 RBL2 TFDP1 TFDP2 TFDP3

Further genes annotated to more specific terms (5):
- LIN37 (lin-37 DREAM MuvB core complex component)
- LIN52 (lin-52 DREAM MuvB core complex component)
- LIN54 (lin-54 DREAM MuvB core complex component)
- LIN9 (lin-9 DREAM MuvB core complex component)
- RBBP4 (RB binding protein 4, chromatin remodeling factor)

Identifier: HGNC group 2280
Child terms with annotated genes: MuvB complex subunits (5)
